Set: septal nuclei, left
Species: Homo sapiens
Database: Harmonizome dataset Allen Brain Atlas Adult Human Brain Tissue Gene Expression Profiles
Set type: tissue
Association: gene-tissue associations by differential expression of gene across tissues
Measurement: gene expression by microarray

High expression (949):
CLIC5 PRDM12 TRPC4 SCN5A TRPC1 ANO1 NAALAD2 WDR75 SP8 RIPOR2 SOX1 PRDM16 SPOCD1 DLX5 PRDM16-DT PTN FREM2 TRIB1 GRK5 EFNB1 SLC8A1 PTPRZ1 IL17RB SLC6A13 PDGFRA
GRIP2 CHPT1 EGFL6 USP24 DLX6 ATP13A4 HES1 ENOX2 NIPAL1 N4BP2L2 ALDH5A1 COL9A1 PHLDA1 DOCK7 SOX2 DLX6-AS1 OPHN1 POTED ARID4A UFM1 VAX1 ZMYND11 NHS ZNF711 ID4
ZMAT1 GRM5 TADA1 RBM22 LUC7L ANKRD36BP2 IL17RD FIP1L1 PHF21B GAD1 IQUB CTSH OSBPL11 SALL3 CST3 SLC18B1 TOB1 TXLNGY POTEI OTULINL CFAP47 RWDD3 NKAIN3 CDCA7 ZC3H12C
SERPINE2 RARRES2 ARMC2 ZAR1 NTSR2 HES5 WDR43 ANKRD36BP1 ZMYM2 LOC81691 SLC15A2 PLPP3 SLC2A12 DUT SOX9 PAK1IP1 UBR5 BCL10 LPAR3 SH3RF3 PALLD SLC32A1 MYO5B PIGA CHM
TTPA CEP290 FBP1 SRSF5 RGS10 GGH PPP1R8 BMPR1B DPY19L2P4 CASK GEMIN5 GOLM2 C10orf67 ADGRA3 MYO10 ARGLU1 ZNF254 DNAJC24 ARHGEF26 ACP6 WHRN FSIP1 PGAP1 SELPLG NOP14-AS1
JUNB LRP4 FAM107A TDRD3 DNAH12 TBC1D32 IFT70B CCDC174 HYCC1 CD86 CEP83 DRAM1 SREK1 GPX7 HMGN5 ZNF804A CFAP210 PON2 PANX3 LONRF2 FUBP3 ELOVL2 DTNA TAF9B DCDC1
PLCB2 NCAN GGTA1P STON2 DGKK H2AC20 ADGRG1 CCNT1 ARHGAP6 PARD3B TTC14 COL20A1 ASS1 MLC1 NWD1 MEST N4BP2 GPR17 TMA7 NUP62CL HPGD FYN C6orf62 ADORA2B FGD6
ZNF423 PLSCR5 SLC2A10 DBX2 MACF1 RAMP1 BIN2 CBX5 CASP7 KLF12 CAMKMT CSRNP3 PEG10 ZC3H14 TIPARP SEMA5A AHCYL1 PPP1R42 ZCWPW2 MYH7 SPON1 ZMYM4 GAD2 NSUN7 MIB1
ACVR1 GDPD2 CDYL CD38 IFT74 EGFR PLSCR4 GRAMD1C KIF22 DLX2 ABCC9 SPEF2 ITPR2 EPS8 TGFB2 ANKRD34B ROBO3 LRRC34 CLDN23 CDC14A H3C4 HMGB1P1 CEACAM22P PLTP CFAP69
LOC100130256 TMEM232 PCDH11X PRKD3 LINC00310 CCDC191 KLHL15 ZHX1 PCDH17 GPR143 ACOX2 ZNF438 IQGAP2 HMGB1 C3orf38 CSF1R PRRX1 GTF2IRD2P1 NUCKS1 RYBP GFRA1 PLXDC2 AGPAT5 ZNF713 PIK3C2A
IRF2 ADAM20 SUPT3H RPLP1 MATR3 FAM204A DRC2 THOC1 TEX9 LRRC37A6P ZFP36L2 FKTN TMEM43 XPR1 ANKRD20A3P PCDH11Y VWA3A SLC51B EFEMP1 COTL1 ADNP ZNF483 TAB2 KAT6B EEF1A1P24
P2RY12 EAF2 IFT81 E2F7 IKZF1 ZNRF3 CCDC88A CHMP1B TCF3 LRRC1 GRIA1 TASOR2 EEF1A1P12 RIMKLB ANKRD20A9P ARAP2 DSCAM WBP11 SOX21 CASS4 MOB1B FHOD3 TOR1AIP1 NDST4 ARX
ABCA1 CSPG5 GNA13 AKIP1 HS6ST2 FGF2 TASOR PDLIM4 DARS1 DNAH7 IGF2BP3 KIAA1328 NANOS1 MIR99AHG MINDY4 ZBTB43 KDM5A FOXJ1 CFAP43 NOL8 INTU ERAP1 PABIR3 BTNL8 MC3R
RGPD4 TMEM272 TAF1 HDC GABRG1 B3GAT2 KLRC4 ANKRD55 H3C7 ZNF510 SLC10A1 DCLK2 ANKRD20A8P PDIA5 DUS4L EGFEM1P CASTOR1 NYAP2 PACRG ING5 MIPEP CHRDL2 ABI3BP YAP1 SLC7A11
TP53RK NLGN4Y LRIG1 ZNF19 CBX1 GABRA3 OCLN FOS GXYLT1 LTBP1 MOXD1 GJB6 INVS NRP2 ZNHIT1 VEZT SNX31 IFT20 MTHFD2L TTC23L CMKLR1 ABAT HMGB3P6 ACOX1 C9orf43
DOCK10 PLIN5 QSER1 RYR3 FMO2 CLK1 TRIM66 PSPC1 NFXL1 DDX59 ODR4 APPL2 NOTCH2 ARHGAP5 CMTM8 RBM43 CCPG1 H2BC13 PDLIM5 TRIL LIX1 CREBRF CCDC30 NXT2 RAB31
GJA1 TMEM254 ZNF138 ARL13B IL6ST HMGN3 DNAH14 PLXNC1 PCDH15 FAM217A GOLM1 ESF1 C6orf118 NR0B1 B3GNT5 IRAK1BP1 AEBP1 RCN1 NKAIN4 LINC00158 DLG3 CTTNBP2NL USP10 SCML2 CCDC112
PRKCD CFAP70 EOGT CYP4F12 CDC14C GPC3 LRRIQ1 PAWR CDC42EP3 SREBF1 WWC2 CARF LRFN5 CYLD APOE H2BC6 BNIP2 PNOC EBAG9 C16orf82 ZRANB3 NNAT ALG13 H2BC7 VGLL3
CLCC1 CCDC8 CLPX ITGB8 MAGEL2 FBXO36 LCA5L MGC2889 ANKRD20A13P AHNAK LPAR4 B3GAT1-DT PLEKHF2 CCDC181 RBM6 HMGB3 CCDC7 BBS2 OR52E8 G3BP1 PTPRN2 TGIF1 ZNF658 ERLIN2 CADM1
KLHDC1 SRY CD302 FGD4 CFAP73 GASK1B HMGB3P22 WEE2-AS1 HPR ZNF217 PPIL4 WIPF3 ZNF81 HCFC2 MSL1 HYDIN ADCYAP1R1 AVPR1A SIX3 GOLGA8EP PI15 HACD2 TCEA1 STX7 HERC5
BTG3 FBXL21P SNTG1 POLR1F DRAXIN CMYA5 DTWD1 DZIP1 RSPH4A ODAD4 SLC25A36 DRC11 TNFRSF10B C3orf70 SLAMF9 SCARNA17 ACADL PTPDC1 ISL1 CACNA2D2 ANKRD45 SLC2A5 PRSS35 OVOS1P EZR
OTUD6B GOLIM4 H4C4 ZNF84 LOC100129034 NAT16 NADK2 SPRY1 TRIM24 RANBP3L NBPF7P P2RY1 TTC29 PBX4 CDH11 ZNF18 FAM167A ALDH6A1 HMGN2P15 ALB CNN3 MCUB POGLUT3 SLC25A29 TNC
MAN1A1 ARHGAP45 DIAPH3 DESI1 PRPF40A IQCK FNDC3B CLIC4 OAS1 FLACC1 PGGT1B MS4A7 UBAP1L IL7 CYP3A7 RPS20 CPED1 TENM3 CFAP126 ATXN3 LINC01120 FAM238C ACOT12 BTBD17 TRIM33
GSTM2P1 TP53BP2 RPL32 LYPD1 CXCL2 IRX5 ZNF92 NEK4 COL11A1 ZFAND5 LRP2BP BMPR1A PTPRG ENAH DRC3 CISH MAN1A2 RPL23AP53 CYFIP1 DLEC1 FLJ30901 MIR100HG BBS5 LRRC10B TRIM34
PMS2P10 CRISPLD1 ITGB4 TMEM196 PAPLN LRRCC1 CDC42BPA AK8 HPSE LEKR1 RASA3 SLC10A4 ELP2 KIF26B C5AR1 ZNF790 MILR1 PMS2P2 CDC14B BIRC2 LYVE1 GOLGA8J LPP PUM3 SSBP2
ARHGAP31 GSTM1 CHST7 MRO GAL3ST4 KBTBD6 ZAR1L GNG4 FAM169A SULF2 CCND1 NAV2 PPP1R10 IGSF1 ZFP36L1 GLUD2 SORCS3 VASN HMGB3P1 TACC2 RSPRY1 ZNF275 CMTR2 E2F5 CPSF7
COA5 SDCBP2 DNAI4 RSRP1 SSPN PMS2P3 RESP18 EEF1A1P9 PABPC1L C20orf96 CDA ERBB2 IL33 CLDN1 ULK4 HOMER2 BLTP1 RHOBTB3 CGB1 PRO2012 RNASET2 SNHG5 NOP58 TNIK LCE4A
LOC389607 AFF4 CPO MARCHF3 SLC7A10 MPPED2 SRI SORBS1 CDKN2AIP TMPRSS5 CFAP44 EFNA2 CEBPD CDH2 LIFR STEEP1 RGS22 LOC645752 CRIM1 GPR84 PHF8 MT1M HECTD2 DYRK4 CC2D2A
DRC9 TMT1A IGSF6 SCUBE1 LARP7 SDC2 RPSAP15 PSAT1 EPCIP ANGPT1 ASB12 NME9 ZCCHC17 P2RY13 TPT1P9 GMDS GVINP1 C19orf44 GABRG3 VCF2 ATXN3L ANG TTR PLA2G12A SETDB2
FAM111A VLDLR GLUD1 TRPS1 ABCC4 MEIS2 TNFRSF13C PHYHD1 WDR35 MORN5 GPR179 MTARC1 KLF15 ZXDA CEP162 GPAM PABPC1 MIR9-1HG RNF217 IFT70A TEAD1 C1QC TRAIP ZBTB1 TMEM67
PIAS2 CCDC102B NGF LOC729722 EPHX2 RHOJ ANKRD44 FANCL STXBP4 DNAAF11 NCAPG2 GLUL GSTM4 ANKRD30BP2 NXPH1 EFHB PPP1R3C TRIT1 ACKR3 LOC145837 NFKBIA CANX PLCD1 SAFB2 TKTL1
ASCC3 NKAPP1 RPN2 ZNF214 RUFY1 SPAG8 F3 YY1P2 HSFY1 ZEB1 NPHP3 AQP4 NDRG2 FOLR1 NBDY C2orf72 NIPBL STRN3 STPG2 MCOLN3 EGR4 CFAP91 MAP3K7 BLNK AOAH
LOC100131360 ACY3 RGS18 KIF27 RNPC3 CHST11 ANKFN1 CCDC102A KAT2B GEM FERMT2 DHRSX GADD45B MEAF6 SLC4A4 FAM181B FANK1 NLGN1 NRARP MT1E KLRC3 MEIS3P1 CASP6 CLXN GRAMD2B
CCNK SMC4 TMEM31 SLITRK6 NOTCH2NLA GSTM5 AQP1 ZNF571 LINC00467 PYGO1 TSPAN6 H2BC3 CTSLP6 MAP7D3 RSPO4 ZNF37A TRMT5 RIPK1 PPP1R3G GPC6 ST8SIA3 PCDHGA3 AKAP13 PHGDH APOM
DBR1 DPY19L3 NEK6 VSIG4 ITPRIPL2 DNAH6 LRRFIP1 ST8SIA4 PLAAT4 LRRC46 TMEM243 SLAMF7 GSTM2 NRP1 LOC155060 FAM149A ZNF443 ROCK1 PLXNA3 ZNF608 MAMLD1 UTY WFDC21P CHST2 ZNF512
APBB1IP ADGRL3 CIBAR2 PCP4L1 CD84 C5 RPS27 NAT10 RPL13A PNPLA5 ATP10D AHSA2P HDGFL3 IL20RA PMS2P1 ZNF594 DOCK8 TLR3 CSMD3 NEXMIF CFAP300 TCERG1 MT1H BCL2 HTATSF1
EIF2AK2 TOP1P1 RPS24 SNTG2 PIPOX CYBB WDR49 PFDN5 MTARC2 SMOX AMOT SLC24A4 GNAL SCAPER H3C2 MKLN1 ZNF678 VWCE PCSK5 MAP3K20 PCDHGB2 SOHLH2 PTPN11 FYB2 DPF2
CBL ZFP62 GPR88 CYP4F11 HIPK3 TRIM8 RIN2 CPE CPNE2 EIF3M CDKL3 DYNLRB2 SLC25A21-AS1 PSME2 CCDC125 PAPOLA SUSD3 CEP112 GJB2 KCNIP1 NIPSNAP2 PMCH WDR27 WWC1

Low expression (636):
OCEL1 TRADD EMC3 TRAPPC3 CPEB1 APBB3 TSFM KCNK12 SLC41A3 BMS1P4 OR2W3 DRG1 GLA GBA1LP HR PLA2G6 DES PCYT2 ALKBH3 LGALS13 XRCC3 ACAD9 LINC00482 LOC729317 PSMC1P9
PCYOX1L ZNF702P HCCS ZBTB22 FNDC11 GPN2 HES7 APH1A ADAT1 TUBA3C CTSD CCDC86 NSFL1C C8orf33 CRELD1 NOL3 FAIM2 FDPS IDH3B COPA GPR137 PNPLA6 ISOC2 ROBO2 LRSAM1
GABARAPL1 NYAP1 IDI1 TMEM252 NOC2L PTPRM RETSAT BBC3 TRAPPC9 ANXA6 MORF4 CAPN1 NTMT1 FASTKD4 DBNL DIPK1B DBNDD1 GFRA4 RPS6KA4 FTSJ1 CYGB PPAN-P2RY11 IKBKG UQCRC1 UBL4A
OLFM3 IARS1 SMPD1 FH SAMM50 HSFX1 MVD TUBB4A GOT2 TBL3 ODF4 FOSL1 DEF8 HARS1 EPN1 METTL22 UTS2R ATP5PF ATP5F1B C15orf61 TRNP1 PGK1 RIMKLA GGT7 GABARAPL3
PLEKHB2 SBNO2 TSC22D3 TOX4 LOC728485 FASTKD5 CHAF1A TRUB2 R3HCC1 UCK2 PFKL ACKR1 ELAVL3 TMEM70 WBP2 CR2 PNKD XTBD1 NSDHL AP1M1 SMYD2 C9orf40 CYP2E1 FAM167B TNIP1
SLC35C1 TANGO6 AP1B1 DCTN1 SLC35H1 GRWD1 CAPN5 ARL2BP PRDX3 CCDC110 SLC25A10 RTCA AFAP1L1 TOMM40 GLRX PCMT1 KCNK3 SRPRA NDUFV1 ACTL9 ACTR1A AARS1 TACO1 MINDY3 KIF23
CORO2A ERCC1 TIMM17A TCAF2 ELAC2 IMPDH1 ADCYAP1 MRPL9 DUX4L15 NDUFA12 TPD52L2 RTN2 LYNX1 VPS25 FBXO2 CASKIN1 SCN1B PHF23 CDC42EP5 SLC25A4 ZFP64 MRPL36 NIT1 TXNL1 CMC1
PNPLA7 DSTNP3 ELOC NAXD MPI LDHC IDH3G LOC100289143 NANS LOC642661 SNF8 TMED3 ZDHHC3 TMEM223 EXT2 SMS BDKRB2 SLC35F6 LOC644172 SLC7A6 CKMT1B ACAT2 COPS3 ECT2 SV2B
ARMC6 ATP5MJ FLOT1 NDUFB6 SREBF2 PCGF1 ATP2B3 AHSA1 HIF1AN RPA3 POP7 ARCN1 ENTREP3 LRRC57 SUPT4H1 DYNC1I1 RNASEK ATP5MC3 DTX4 THTPA TUFM TBCC FOXRED1 TRAPPC12 FAM50A
HM13 GPS2 ATG5 KCNK6 URM1 TRMT1L DCTN2 SLC61A1 CLPTM1 PPP5C ENO2 MRPS10 TNFSF9 EMC6 MRPL37 COQ6 UBQLN4 TUBA3D BCL2L1 PAIP2 NQO2 MAP1LC3A MIEN1 SPIB ADGRA2
TFAP2C CLTA CCDC51 SBF1 TBKBP1 LINC02907 NDUFV2 PIGS ORM1 GEMIN7 SPATS2 ATP6V1F IGBP1 VWA5B2 OSTF1 SNX17 ZSWIM9 RASIP1 POLR2K CYP4F2 EPDR1 PIP5KL1 JMJD4 TRIM37 BCKDK
GABRP RBP5 VMA12 LOC402644 CA5BP1 HMX2 PLA2G7 SDHB SNX21 GLYATL1P4 KLC2 MRM1 SARS1 CKMT1A THAP3 CSE1L AP2S1 UQCRHP2 CIAO3 EOLA1 KLHL26 MRPS7 BORCS8-MEF2B SPPL2B LUZP1
IER3IP1 RUVBL2 ACTR10 POP4 FIBP LOC100128361 ZNF467 WHR1 PSMC1P4 LOC407835 ZFAND2B ARHGDIG RFC4 CUEDC2 INO80E FADS6 SNX8 SLX9P1 MAD2L1BP DNAJA3 EIF2B1 DLD ZBTB4 PIN1P1 GNL1
ANO8 ATP6AP1 SLC39A13 VPS11 CHRNE GET3 ANKRD2 NDUFB4 ZFYVE28 PET100 SAP18 OTUB1 IARS2 INPP5J EIF3K LOC100132644 BYSL ZDHHC7 KRTAP10-11 FDFT1 SART1 STK16 HLA-L PEF1 ATP1A4
TBC1D22B NOMO2 CHST8 LOC100128816 MBLAC1 SMG9 ATP5MF ITGB1BP1 EML2 PSMB3 LINC00957 LBX1 DNASE1 MFSD11 TIMM29 SPAG4 KNSTRN ENSAP3 CD28 MANF SH3GL2 THOC5 LOC100287728 ATG4D LCE5A
CDCA5 METTL21A NDUFB10 DEPDC1B PVALB KDM7A-DT USP27X-DT CDC123 SCAMP3 EHD3 EMC1 PITHD1 CEND1 CAPNS2 CCHCR1 STARD4 C22orf46P CCM2L RIOK3 NFIC TMEM198B PRPF19 TMEM183A GALE MAP1A
RUSC1 CAPNS1 LOC649305 HDDC3 DOT1L PPIAL4G SUCLG1 ZNF747 CLTC ERAL1 PSMC2 ZW10 KCTD2 OPA3 MLST8 PAX8 RAB4B EIF3IP1 MRPL24 RAB5IF MECR AOC2 METTL23 GET4 CLN3
DDT IFFO1 ASPDH MTX1 PHOX2A THOC7 MTDH NRIP3 BTNL9 FXR2 ECM1 NDUFS2 BAX AP1AR CLCN4 DPAGT1 EIF3I PELO NDUFAB1 ABCF3 KIF1A LOC643997 OGFOD2 AKAIN1 ALAS1
POLRMT KCNJ15 ANKRD46 TFIP11 PQBP1 ATP5PDP3 CCDC124 MFHAS1 CEMIP2 ADSL HAGHL WDR25 RPUSD1 STOML2 NT5M CLCN7 PSMC1 NSUN4 FCHSD1 CDK16 RPUSD3 METTL13 FBXO17 SYNGR4 DDX1
HSD11B1 SCYL1 UBA1 WDR45 SRP68 HCAR2 TDRKH ZNF576 YIPF3 ADAP1 ALDH3A1 MYADML2 LOC393078 TUBA4A MIGA1 PIGO FLAD1 ZFYVE19 DDRGK1 NIF3L1 RAB11FIP5 LYRM1 KCNC1 FBXO22 LY6G6C
DHPS GOT1 TMEM62 ATP8A2 RAB3A EFHD2 EIF4G1 RTN4 URB1 GANAB HMOX2 PEX16 TLCD3B COG4 TMEM14B MAPK12 THEM6 ZFPL1 CD99L2 RELL2 GPR153 BHLHE22 ZNF697 TUBG2 CIDEC
PRH2 PPIAP31 DNM1 ACAT1 DEGS2 CALML6 SQLE CSPG4P2Y TIMM22 ZG16B TIMM23 MAPK8IP3 MOGS HAS3 GFOD1 PGS1 SNRNP25 CDK5RAP1 CIAPIN1 C19orf73 SPRYD3 FAM50B NDUFA8 AHNAK2 TDRD1
TG TOMM22 PGD NARS1 PRDX5 LDLR LSM4 PRAP1 INPP5K MRPL12 SNCB NPLOC4 ECHS1 COX5A PEPD NDUFAF1 COG8 REPS2 TMEM97 CLEC4G PALM3 SKIC2 CPNE9 SAC3D1 GDPD3
TEX264 ATG2A PDE4C ADRM1 EPRS1 TUBGCP4 PPIH MAPK9 SDHAP1 GSTT1 LITATS1 MRPL22 PTPRB BECN1 LINC00663 ALG3 GDPD1 TUBA4B HINT1 HAPLN4 COA1 FRMD8 MKKS SIRT5 ZMAT5
PRR3 SLC25A46 MPV17 PNPLA2 BOLA1 SLC38A5 FAM234B HS1BP3 ILRUN TRMU SH3GLB2 TRAPPC1 CCNE1 SDF2 STK39 OXSM SF3A3 SCAMP5 COQ7 ROGDI FBXW11 COPG1 MED25 CYP2D7 PRSS33
DBH ZNF575 RUSC1-AS1 KPNA6 GRINA DLST NME1 ADAM21 AIFM1 CADM3 FHOD1
